Organism: Homo sapiens
Source: Alliance of Genome Resources disease annotations
Evidence codes: IAGP association of genotype and phenotype

Associated genes (1):
- DLG3 (discs large MAGUK scaffold protein 3): implicated, IAGP

Disease: non-syndromic X-linked intellectual disability 90
A non-syndromic X-linked intellectual disability characterized by moderate to severe intellectual disability that has material basis in hemizygous mutation in the DLG3 gene on chromosome Xq13.1.
Identifier: DOID:0112041
Synonyms: DLG3-RELATED CONDITION; DLG3-related disorder; INTELLECTUAL DISABILITY, X-LINKED 90; MRX90; XLID90; X-linked intellectual developmental disorder 90
Parent terms: is a non-syndromic X-linked intellectual disability; is a X-linked recessive disease
